PRMT3 (protein arginine methyltransferase 3)
Homo sapiens, ChEA3 tissue library, muscle

Content: genes co-expressed with the factor in samples of this tissue

Co-expressed genes (300):
SRPK1, UTP15, LRRC34, PPAT, ARMC10P1, PSMD14, ARMC10, IPO11, SPCS3, PRELID3B, LDHAP7, ERI2, RACK1, WDR35, AL022067.1, CCT2, RP11-108A14.2, DENR, EXOSC3, RLIG1, MCMBP, SLC25A24, EFCAB14P1, USP16, ARL5AP4,
RP11-561B11.2, NAE1, RP11-51L5.5, NAA15, TYW2, GPHRA, RCN1P2, PPA1, FTH1P2, CTD-2319I12.10, PNRC2P1, CTD-2132N18.3, TTC29, DCAF13P3, RP11-321N4.5, LETM1P2, MED23, NUDCD2, SERPINB4, RP11-447L10.1, VRK2, NPM1, GLB1L, DHX40, TUBBP2,
RCN1P1, HEPHL1, KB-67B5.12, RP11-603J24.7, BPNT1, AP000275.65, C8A, HSPA14, DPM1, RP11-15J10.1, SUV39H2, EXOSC3P1, RP5-998G20.1, EPGN, SULT1C3, ETF1, CFAP206, RSL24D1P1, IFT57, SPDYA, GTF2IRD1P1, RPS3, RP11-181C21.4, PPP1R42, FAIM,
PGAM1P7, COX20P1, AKR1C7P, VTA1, RP1-232L22__B.1, HAUS6, RP11-490H24.5, PNLIPRP3, RPA3, RHEBP2, RP11-152F13.10, RP11-111F16.2, DARS2, SNX29P1, PGAM4, SLC25A13, PLA2G4A, UBQLN1, AC067945.3, SAAL1, RGPD8, SERPINB7, FAM216A, PCLAF, CHUK,
ZNF322P1, DTYMK, RP11-474G23.1, PKMP5, COPZ1, SLC25A32, SLC30A9, ATP1B3P1, PABPC1P2, VDAC1P4, AC073621.2, SUMO2P6, AC138645.2, SUMO2P1, SPDL1, CEP76, PTGR1, DNAAF11, TCEA1P4, NCKAP1, RP11-51L5.7, VDAC1P5, MRPL3, POC1B-GALNT4, TPM3P7,
AC125232.1, RP11-386B13.1, TAF5, CAAP1, POLR1B, AASDH, LSM12P1, UBA5, RP11-364P2.2, RP11-700P18.1, RP11-618P17.4, CCDC77, PLOD2, RP1-212G6.4, AC013470.6, POLR3DP1, MTF2, RCN1, EIF2A, CMC1, HTATSF1P2, PAQR3, MAK16, AC019097.7, HNRNPA1P10,
HSD17B4, VPS33A, BANF1P3, SSR1P2, PTMAP8, RP11-548K23.11, ERGIC2, PMS2, RP11-686D22.7, YTHDF2P1, YAP1P1, USP50, DROSHA, SLC35F2, MTIF2, POP1, LDHAP3, HAO1, PSMD12, ZC3H15, RP11-611O2.3, MDFIC, EIF4EP2, AAGAB, SMS,
DNAJC25, GAPDHP68, TXNL4A, RIPPLY2, LRRC40, SNRPGP2, AC097721.1, WDR3, LDHAP4, RPL22L1, KRT8P32, MRPS21P1, RP11-388G3.1, SLC2A3P4, TMED5, CH17-264B6.4, PUS7, TM2D1, NOL11, RAN, SLC2A3P1, RP13-225O21.5, PLPP6, C5orf34, TAF5L,
OLAH, NIFKP6, GLMN, MND1, AC006486.9, MIS18A, RP11-536L3.4, RP11-872D17.8, TAF1A, NFU1, ZNF215, CENPI, NAMPTP1, RP11-544O24.2, TIMCC, PGAM1P9, ZNF600, EIF3A, PALB2, RPL4P1, DDX20, HSBP1, KRT75, RGPD1, TGS1,
RP5-1065J22.4, INTS4, ATP6V1C1, ZRANB3, RP6-218J18.2, RPS26, FPGT, PCGF6, IPO8, CHEK1, LIG4, ZWILCH, FEM1B, ATP5PBP6, WDR75, RAD9A, ESX1, UFSP1, NXT2, PSMG1, S100A13, PRMT1P1, HTR7P1, HNRNPR, DCUN1D5,
PDCD2, CCT6A, RP11-887P2.3, FKTN, INTS7, PARN, CCZ1, ZNF281, ATR, DCK, TOPBP1, ATL2, PMS2P6, HNRNPA1L3, RP11-514O12.4, CENPK, TBC1D31, ALG10, TNPO1, PKMP1, CCT5, MFSD1, DAP3, GMPR2, FIGNL1,
NKRF, UTP6, GPR151, STIL, RP11-601I15.1, APTX, SRPRB, SOCS4, TRIM23, SMIM15, LTA4H, RANP1, AC092646.2, DENND10P1, MTREX, U2SURP, YWHABP2, PRMT9, CSE1L, PPP4R3A, SNRPGP10, DPY19L1P2, DPRXP5, CDH12P4, ABCE1
